Organism: Rattus norvegicus
Source: Gene Ontology annotations
Aspect: cellular component
Evidence codes: IEA electronic annotation

Genes annotated directly (1):
- Lsm14a (LSM14A mRNA processing body assembly factor): located in, IEA

GO term: mitochondrial cloud
A prominent mass in the cytoplasm of previtellogenic oocytes. The cloud contains both mitochondria and electron-dense granulofibrillar material (GFM) and is the source of germinal granule material.
Identifier: GO:0032019
Synonyms: Balbiani body
Parent terms: is a intracellular membraneless organelle; part of cytoplasm
